Compound: GSK943949A
Species: Homo sapiens
Database: Probes & Drugs

Targets (19):
- PRKACA (protein kinase cAMP-activated catalytic subunit alpha): inhibitor; biochemical pActivity 7.19
- LATS1 (large tumor suppressor kinase 1): inhibitor; biochemical pActivity 6.4
- GSK3A (glycogen synthase kinase 3 alpha): inhibitor; biochemical pActivity 6.37
- AKT2 (AKT serine/threonine kinase 2): biochemical pActivity 7.7
- PRKG1 (protein kinase cGMP-dependent 1): inhibitor; biochemical pActivity 6.26
- PKN1 (protein kinase N1): inhibitor; biochemical pActivity 6.28
- PAK4 (p21 (RAC1) activated kinase 4): inhibitor; biochemical pActivity 6.32
- GTPBP4 (GTP binding protein 4): inhibitor; biochemical pActivity 5.73
- PRKACB (protein kinase cAMP-activated catalytic subunit beta): inhibitor; biochemical pActivity 7.08
- AKT1 (AKT serine/threonine kinase 1): biochemical pActivity 8.52
- PKN2 (protein kinase N2): inhibitor; biochemical pActivity 5.86
- PRKCD (protein kinase C delta): inhibitor; biochemical pActivity 5.86
- PRKCQ (protein kinase C theta): inhibitor; biochemical pActivity 7.16
- AKT3 (AKT serine/threonine kinase 3): biochemical pActivity 7.77
- ROCK2 (Rho associated coiled-coil containing protein kinase 2): inhibitor; biochemical pActivity 6.0
- PRKX (protein kinase cAMP-dependent X-linked catalytic subunit): inhibitor; biochemical pActivity 6.86
- PAK6 (p21 (RAC1) activated kinase 6): inhibitor; biochemical pActivity 6.78
- GSK3B (glycogen synthase kinase 3 beta): inhibitor; biochemical pActivity 6.24; cellular pActivity 5.96
- COX5A (cytochrome c oxidase subunit 5A): inhibitor; biochemical pActivity 5.78
